microRNA set: LRP1
Species: Homo sapiens
Database: miEAA, miRTarBase mature

microRNAs (6):
hsa-miR-9-5p, hsa-miR-338-5p, hsa-miR-335-5p, hsa-miR-545-3p, hsa-miR-1-3p, hsa-miR-205-5p
